CDC42 binding protein kinase alpha (DMPK-like alpha)
Therapeutic Target Database, literature-reported target

Gene: CDC42BPA
Synonyms: Serine/threonine-protein kinase MRCK alpha; Myotonic dystrophy protein kinase-like alpha; Myotonic dystrophy kinase-related CDC42-binding kinase alpha; MRCK alpha; KIAA0451; CDC42-binding protein kinase alpha
Class: Kinase
EC number: EC 2.7.11.1
Function: Regulates actin cytoskeletal reorganization via phosphorylation of PPP1R12C and MYL9/MLC2. In concert with MYO18A and LURAP1, is involved in modulating lamellar actomyosin retrograde flow that is crucial to cell protrusion and migration. Phosphorylates: PPP1R12A, LIMK1 and LIMK2. May play a role in TFRC-mediated iron uptake. In concert with FAM89B/LRAP25 mediates the targeting of LIMK1 to the lamellipodium resulting in its activation and subsequent phosphorylation of CFL1 which is important for lamellipodial F-actin regulation. Serine/threonine-protein kinase which is an important downstream effector of CDC42 and plays a role in the regulation of cytoskeleton reorganization and cell migration.

Drugs by highest clinical status
Investigative: RKI-1447 (inhibitor)
